Organism: Caenorhabditis elegans
Source: WormBase anatomy annotations

Genes expressed here (5):
- egl-18 (Putative transcription factor egl-18): WBPaper00004833
- elt-6 (Transcription factor elt-6): WBPaper00040986; WBPaper00004833
- hcp-3 (Histone H3-like centromeric protein hcp-3): uncertain, WBPaper00005281
- hlh-2 (Helix-loop-helix protein hlh-2): WBPaper00002826
- ten-1 (EGF-like domain-containing protein;Teneurin-1;Tox-GHH domain-containing protein): WBPaper00025239

Genes expressed here: WBPaper00040986 (31):
- cdc-5L (Cell division cycle 5-like protein)
- sup-37 (C2H2-type domain-containing protein)
- egl-27 (Egg-laying defective protein 27;GATA-type domain-containing protein)
- hmg-1.2 (High mobility group protein 1.2)
- lin-26 (Transcription factor lin-26)
- mir-57 (ncRNA)
- eef-1A.1 (Elongation factor 1-alpha)
- C50F7.5 (Basic proline-rich protein)
- R144.3 (C2H2-type domain-containing protein)
- sma-9 (Transcription factor sma-9)
- fkh-4 (Forkhead box protein fkh-4)
- elt-1 (GATA-type domain-containing protein;Transcription factor elt-1)
- C25D7.10 (TPT domain-containing protein)
- nob-1 (Homeobox protein nob-1)
- ceh-41 (Homeobox domain-containing protein)
- ceh-43 (Homeobox domain-containing protein;Homeobox protein ceh-43)
- moe-3 (CCCH-type zinc finger protein moe-3)
- rbm-26 (C3H1-type domain-containing protein;RRM domain-containing protein)
- T22C8.3 (C2H2-type domain-containing protein)
- dsl-1 (Delta-like protein dsl-1)
- saeg-2 (Suppressor of activated egl-4 protein 2)
- die-1 (C2H2-type domain-containing protein)
- nfyb-1 (Nuclear transcription factor Y subunit nfyb-1)
- ceh-21 (Homeobox protein ceh-21)
- dpl-1 (Transcription factor dpl-1)
- dhhc-10 (Palmitoyltransferase)
- nhr-171 (Nuclear receptor domain-containing protein)
- pbrm-1 (Bromo domain-containing protein;HMG box domain-containing protein)
- lin-1 (ETS domain-containing protein)
- nhr-25 (Nuclear hormone receptor family member nhr-25)
- swsn-7 (ARID domain-containing protein;SWI/SNF chromatin remodeling complex subunit swsn-7)

Structure: ABprapapp
embryonic cell
Identifier: WBbt:0006290
Parent terms: is a embryonic cell
